# TE617T

Organism: Homo sapiens
Source: Harmonizome dataset CCLE Cell Line Gene Expression Profiles
Set type: cell line
Association: gene-cell line associations by differential expression of gene across cell lines
Measurement: gene expression by microarray

disease: rhabdomyosarcoma (Cell Line Ontology, CLO_0009304)

High expression (435):
CALCRL, COL14A1, CD34, FAM171B, SLITRK5, FSTL5, EPHA5, PDZD4, PEDS1, SEMA3D, DOCK7, CDC14C, PRSS12, SLF1, ATP2B1, COMMD1, PGAP6, FLRT2, ARMCX4, KIAA0825, CHST2, USP9X, GLA, MAP3K12, SNAPC2,
RAPGEF2, CADM2, LOC100506718, ADGRL3, SPATA2L, LRRC73, SLC39A10, HYAL2, TYMSOS, TTLL7, VTA1, RNF145, COLGALT2, CHST7, BMPR1A, TBC1D32, PLD1, MAPK12, CDH7, LRP1B, MED14, GALNT16, FBXL16, PCDH17, BMPR1B,
CA11, LOC100506731, LRP6, SYCE3, EPHA7, TM6SF2, PI15, LRRN3, IL27RA, ADAP2, MGC45800, LOC730098, NEBL, ABI2, SOX2, DOLK, BMP3, SPMIP2, CROCC, B4GALNT1, ERBB4, SLC43A2, TECRL, LOC100652911, MIR1915HG,
FNDC3B, PLA2G15, TFPI, LOC643072, SLC25A35, ABCA3, SLIT2, SLC17A7, PRSS30P, ACOX1, FZD8, KANK3, PHF24, FGF10, OR3A2, MDGA2, SERTAD1, MMP10, SEC14L1, LOC440704, ADGRL2, PRKACB, GAS2L1, U2SURP, CDIN1,
NTS, SKIDA1, EOMES, SORBS3, CREM, PALM3, TLE6, LOC339666, DEFB129, NRG1, GJA3, HEY1, NDST4, CHRM3, SYPL2, LGI1, ASXL3, LATS2, SLIT2-IT1, KCNJ4, CYP26A1, CALHM4, C6orf120, P3H4, ELFN1,
CDH19, ACOT7, KCNJ2, RGS20, SIDT2, CCDC106, MID1, SMPX, PIERCE1, CIB2, NKX3-2, RBPMS2, B3GNT1, SEMA3A, CBLN2, TMEM135, BARX1, APLP1, TMEM80, INAFM1, PPP2CB, FCN3, LOC440434, LINC00052, UTS2B,
CCDC184, CCDC8, KCNQ2, MLLT10, DPYD, FZD4, TMT1B, HMGA2, GLT8D1, FAM182B, ITSN1, OR3A1, PLEKHG2, POMT1, PPM1E, REEP2, NXPH1, DSC1, BORCS8, WDR19, ECEL1, PTDSS2, TMEM59L, SNX7, ACOT12,
ADGRB3, TP53BP1, TBX2, NMBR, HEYL, CACNB3, S1PR5, LINC00472, FKRP, NECTIN2, PPP3R2, RGCC, SEMA4F, LOC100127974, BMPR2, CASP9, ADGRG6, PRR14, FCHO1, CSN2, FBN2, DLGAP1, MAMSTR, CDH10, KRTAP4-7,
ZNF575, CRYGB, PIANP, HES4, ZMYND10, PNPLA6, ZNF436, POGLUT1, NDST2, SPRY2, ZNF442, RERGL, CYFIP1, PHLPP2, LHFPL6, COX20, FLT4, SUSD2, USP44, PCDH9, RND2, SRR, SCARF2, SLX4, FAM222B,
ARID5B, IQCF5, WDR13, SYCN, CHD5, CSMD3, GALNS, RILP, FKBP1B, CYS1, CRYBA1, KRTAP4-6, TOR1B, CHRDL2, P2RY12, HSD17B14, CTNNA2, SLITRK6, MAML2, TMEM35B, TMEM107, SFTA1P, TMEM221, WNT1, TMED1,
TP53I3, MRI1, PCDHGA11, SMCO1, LOC100505666, CPNE8, MAPK11, SYCE1, PCDH19, TMEM150A, UNC13A, TADA3, GNG5, OLFM3, RTBDN, GPR3, TMEM187, EFNB3, CLN5, NAA10, CCT4, DISP2, AMBRA1, KREMEN2, NDST3,
CXCL13, ZC3H15, LINC01023, PRRT3, CERS1, XXYLT1, SPATA6, FILIP1L, LRP4, MIR99AHG, BBLN, PDE4B, CA4, ATP1B3, NCAM2, ADGRL1, GABRD, PEX39, SLC4A7, CRISPLD1, LAMC3, SPATA1, SLC19A4P, CNFN, NR5A2,
KCTD13, TCTN3, FAM9C, N4BP1, FBXO44, DNAH7, CFAP206, SLC2A3, LTK, UNC5C, FOXJ2, DYNC2H1, FRAT1, ENHO, CTXN1, VAX2, POMGNT2, ZNF473CR, NRBP2, SNPH, LOC100507547, CMTM3, NFAT5, BCL7C, SLC38A4,
NLRX1, PTPN23, ACOD1, GCG, HBQ1, TOB2, LMF1, DAOA-AS1, ADGRE5, CHRNA3, CFAP184, PDGFD, KIF1B, XPC, TRAV13-2, TMEM200B, TNRC18, TMC1, ANKRD52, KLHL5, NPVF, MTNR1B, DPF1, CPLANE2, EPOR,
MEIS3, RNF207, FNDC10, CBX6, SAP18, B4GALNT4, ERVW-1, TEAD2, CRELD2, CD2BP2, PPT2, MTMR8, MAP2, LRIT1, MICA, CYP17A1, ITGAV, SPNS1, ATG10, FUOM, NUP188, SLC22A13, FMR1, NIPA1, SPRY1,
ZBTB5, USO1, KIAA0319L, SIGIRR, RHBDF1, GK2, NPAS1, RTN2, MPDZ, PIGO, LMAN2L, PTPN9, MAPK8IP1, HOATZ, KAAG1, ADIPOQ, LOC100289361, MAGEA4, DALRD3, VASH1, P4HTM, P2RX4, PLXDC1, KIF25-AS1, DPPA2,
AMDHD1, CCDC9, PAFAH1B3, CLPTM1L, SAMD1, PLXNA3, C1orf216, C3orf49, CASKIN1, GNAT3, POFUT4, SYT11, ZBBX, FSCB, MAPK8IP2, EIF2B2, EML3, PPM1D, FAT4, TFPI2, CALY, TMEM63B, ARSA, CPT1C, PAX5,
DUSP6, GPR135, ABCD2, CACNA2D2, TMEM121, KCNA4, EOGT, KCNJ3, B3GAT3, OCIAD1

Low expression (123):
BOLL, GUCA1C, ANKRD60, TKTL2, SOX17, TEX12, FTL, GALR1, PECR, LOC100506974, ZNF488, TIGD2, CHCT1, MGC16142, CCDC14, TEX29, TSN, AFF1, TSPAN1, GJB3, TIFA, GSTM5, KRT9, CD47, METTL18,
MBNL2, BBX, CCDC140, NMI, OXR1, TRAF3IP2, KIF13B, IRF2BP2, TIPARP, HERC3, GADD45A, SCGB1C1, UBE2E1, FEM1C, FAM107B, ZHX2, C5orf22, C11orf21, CREG2, BPNT1, CBR3, GLRX, KRT34, TXNIP, PCDHB15,
FKBP7, BEST4, PDK1, ADAMTS8, ZNF501, LOC644794, NR1D2, SNX31, KCNE1, DANCR, APOBR, TBL1XR1, FOXP1, PLEKHG6, KRT16, IQUB, MAX, NABP1, KLHDC7A, SLC19A2, SACK1A, LMO4, TNFRSF1A, IFRD1, HMGCS2,
C1orf54, SIGLEC17P, LGALS13, SLC2A1, SLC18B1, RORB, FABP7, ANKRD36BP2, SLC22A2, KRT84, CSTF2T, PSMD10, SETD7, TTLL11, LOC728084, CYGB, ATP2B4, NNT, ZNRF2, CA10, HK2, GTPBP10, DPYSL2, DEFA6, OR5P2,
SPECC1, LOC100506557, NMRAL2P, MGC34800, CRACR2A, ATXN1, PIGA, PPP1R3B, LGALS3BP, FAM13A, TNFRSF18, CASP8, CXCR1, H1-1, BTG1, SH2D4B, MACO1, CCDC71L, OPRD1, C6, CUBN, PSMB8, TPTE
